Organism: Mus musculus
Source: Mouse Genome Informatics, Mammalian Phenotype annotations of single-gene genotypes

Genes whose perturbation gives this phenotype (2):
- Abca1 (ATP-binding cassette, sub-family A member 1): Abca1<tm1Jdm>/Abca1<tm1Jdm> PMID:17992262
- Apoe (apolipoprotein E): Apoe<tm1Unc>/Apoe<tm1Unc> PMID:26368306

Phenotype: increased cholesterol efflux
greater level of removal of excess cholesterol from cells by an active transport pathway
Identifier: MP:0003192
Parent terms: is a abnormal cholesterol transport
